Organism: Homo sapiens
Source: ChEA3, GTEx co-expression library
Content: the 300 genes whose expression follows the factor's most closely across GTEx samples

Co-expressed genes (300):
ZNF358 ZSCAN16-AS1 SNAPC5 ZNF181 UBE2D4 C22orf39 DNAJC19 TOMM7 TARS3 SMIM20 EPM2A ZNF271P RWDD1 ACYP2 PARK7 FUNDC2 SELENOW DMAC1 SMIM26 MIR4458HG SMDT1 SNRNP25 ZNF853 COA5 CCDC127
ZNF302 MOCS2 CHCHD4 DIS3L ZBTB47 PTBP3 IMMP1L CFL2 NIPSNAP2 NDUFA5 VAPB SLC25A5-AS1 HIKESHI PIN4 LTAP1 UQCC6 CACNA2D1 PRKN UQCR11 FXR2 XTBD1 CDK12 SNHG6 UQCRB VCF2
MRPL20 CIPC VPS4A SMIM8 MTLN NDUFB2 NDUFAF4 SHISA4 NDUFAF6 TIMM21 ISCA1 ASNSD1 CASP2 PYGO1 GIN1 CISD1 VBP1 NDUFB10 COX7C NFU1 NDUFB9 NDUFS5 PLPP7 HINT3 GATAD2A
PPP3CB SLC25A12 CUEDC2 COXFA4 RBM18 STUB1 MISO1 MRPS17 NGRN UQCC1 DUSP26 RILPL1 SOBP ATPAF1 MICOS10 SNAPIN HAX1 FKBP3 COPS6 SMIM30 SUCLA2 ANO5 TMEM242 NDUFS4 UBL4A
SCHIP1 ZSWIM7 NDUFAF8 GADD45GIP1 ECSIT SH3BGR PTGES3L KAT14 KDM5A PRKRA POPDC1 AK1 AKTIP MRPL57 PAIP1 ENTPD3-AS1 UCK1 NDUFB11 CEBPZOS RAB12 CAP2 ZNF217 NENF SPAG7 NDUFAF2
BANF1 SNRNP27 LYRM2 EEF1A2 ZYG11B NDUFA12 EEF1AKMT1 LINC02482 FXYD1 FBXL17 ASB2 TIMMDC1 NDUFB7 ST3GAL3 NDUFV3 PLA2G4C SLIRP PFKM TAF12-DT POPDC3 ATP5MK CD99L2 NDUFB1 MTRES1 MRPS24
DUSP3 ETFRF1 PFDN1 WBP4 PIGP NXPE3 LRRC47 BRWD3 PDE4DIP PABPC1 AQR KIF1C BAZ1A SNTA1 PSMC3 YAF2 ZNF579 ZNF771 MACROD1 NDUFA6 CUEDC1 FIS1 TTC1 NABP2 HSPB8
CAPZA1 PRKAA2 BIN1 EMC4 POLR3GL PKIA H2AZ2 PSMB5 RP9P TIMM44 ATP5F1D PPP1R3F COX11 MKKS MSRB2 STK25 GTF3A TMOD1 MNAT1 NTPCR MAPDA FAM50B R3HCC1 NDUFB4 BOD1
NDUFB8 COX6C MRPL1 ZNF285 ANAPC13 NUP50 RHEB COX17 ZNF106 PACSIN3 LARGE1 PDK2 MTERF3 ZNF768 GNPAT BTBD1 CCDC124 NECAP2 RNPEP SGCB ATP5PF SMIM11 NDUFB5 ATP5MJ E2F6
NDUFA7 RTN2 GTF3C6 MRPS28 FNDC5 OBSCN MRPL40 SLC25A26 VDAC3 COQ3 PET117 CZIB OTUD6B-AS1 AKAP6 NDUFC1 ANKRD46 ANKRD13A GRSF1 DOK5 CCDC43 MRPS33 MRPL10 NDUFS7 ATP5ME PTGR2
KBTBD12 COMMD7 COX7A1 ARMC1 PRADC1 KCNJ11 COA6 COX5B THAP4 ASB1 TIGD7 UQCR10 MAPK12 BAZ2A APOO USP47 COX14 CIAO2B RAD23A MTCP1 NDUFA3 VPS72 TMEM126B ACAP2 SLC2A4
BRMS1L TMEM126A SMARCD3 LINC01563 CLCN4 PLA2G12A NTAQ1 ZNF460-AS1 FIZ1 POLR2J BOLA1 POLR2I S100A1 ZNF423 CHFR SNHG33 HPF1 SRP14-DT TMEM143 PDHX ALPK3 RPP14 F11R TBCE UBR3

Transcription factor: ZNF32 (zinc finger protein 32)
